# Situs Ambiguus

Organism: Homo sapiens
Source: Harmonizome dataset DisGeNET Gene-Disease Associations
Set type: disease
Association: gene-disease associations curated from genetic association studies
Measurement: genetic association by data aggregation from genome-wide association and other genetic association studies

Genes (54):
ACVR2B AGMO BCL9L CFAP53 CFC1 CRELD1 CRIPTO DHCR7 DNAAF1 DNAAF3 DNAH10 DNAH11 DNAH5 DNAH6 DNAH9 DNAI1 DYNC2H1 FGF12 FGF8 FGFR4 FOXA2 FOXH1 GALNT11 GATA4 GATA6
GDF1 GJA1 GLI2 GRK5 LEFTY2 LZTFL1 MMP21 MNDA NFATC1 NIPBL NODAL NPHP4 NR2F2 NUP188 PCBD1 PFKP PKD1L1 PKD2 PPP4C RIPPLY2 RNF115 SESN1 SHH SHROOM3 TBX1
TBX6 WDR5 ZIC1 ZIC3

Link: https://www.disgenet.org/browser/0/1/0/C0266642
